Organism: Homo sapiens
Source: Harmonizome dataset GO Biological Process Annotations 2023
Set type: biological process
Association: gene-biological process associations from curated gene annotations
Measurement: association by literature curation

Genes (215):
CD40 RAPGEFL1 ARHGEF5 PLXNB1 RASGRP3 RALGDS ARHGAP27 RALGPS2 RALGPS1 FGD4 LRRK2 RTN4R EPHB3 PTK2 EVI5 RAB3GAP1 RRP1B NGEF ITGB1BP1 PLXNA3 FGD3 ARHGAP44 PLXNA4 TGM2 RAP1A
EPHA1 RGL1 ARHGEF7 FZD10 SH3BP4 CCL18 EPHA5 ARFGEF1 CHN2 CHN1 CCL20 RGS1 RASGRF2 RGS7 RAPGEF6 CCL15 GNB5 RGS8 SGSM3 C9orf72 PLXNB2 USP6NL ALS2 RGS6 TBC1D2
RAPGEF2 RGS9 RAB11FIP2 EVI5L NF1 AGRN PLXND1 ADRB1 CCL3 ZC3H15 BCAR3 DAB2IP PKP4 CCL4L1 PLXNB3 CCL13 ITGA6 DOCK10 CDKL5 CCL7 ARHGAP11B RASGEF1A CCL5 VAV2 EPHA3
RASGEF1B MAPRE2 SNX13 LIMS1 STMN3 CCL17 ARHGAP15 ADAP1 SOS1 VAV3 CCL22 WNT11 RASIP1 TBC1D15 CCL23 RASA4 PLXNA2 F2RL1 ADCYAP1 GPR137B F2R RCC2 DOCK7 PROM2 HRAS
CCL1 ECT2 RASGRP2 SLC6A2 RGS16 SGSM2 EFNA5 RSU1 WNK1 S100A10 EZH2 RGS11 CCL25 RAPGEF1 CCL16 RIC1 MRAP SMCR8 PICALM RAPGEF4 ARAP1 XCL1 PREX2 DOCK8 WDR41
DOCK11 FERMT2 CCL11 SFRP1 NDEL1 TBC1D10B CCL19 PRTN3 RABGAP1 CCL8 FGD6 USP17L2 PLXNA1 CAV2 PREX1 CCL21 MMUT CCL3L1 LRCH1 SH3BP1 RALBP1 RASGRF1 FGD5 NTRK2 RGL4
ADAP2 TMED2 CRK RASGRP4 GPSM1 CX3CL1 SOS2 SEMA4D MAP4K4 ALS2CL RDX PLXNC1 CCL14 PRKG1 RGL3 RASGEF1C NTRK1 TBC1D7 RGS10 ERBB2 CCL26 KLRK1 FICD CPEB2 BCAS3
RASGRP1 CCL4 TBC1D20 RAP1GAP ARL2 FLCN FGD1 OCRL ARHGAP9 DOCK9 ARHGAP11A SRGAP3 RAP1GDS1 CCL2 POPDC1 XCL2 SIPA1L1 RAPGEF5 PIN1 RAB3GAP2 GMIP EPHA4 RACK1 DVL3 SOD1
RGP1 ARHGAP12 SNX9 DOCK6 THY1 TBC1D30 LARS1 CCL24 ITGB1 ASAP3 ODAM VAV1 RAPGEF3 SNX18 GSK3B

Set: regulation of GTPase activity
Any process that modulates the rate of GTP hydrolysis by a GTPase. (Gene Ontology, GO_0043087)
Link: http://amigo.geneontology.org/amigo/term/GO_0043087
